GO term: L-2-aminoadipate:2-oxoglutarate transaminase activity
Species: Aspergillus nidulans FGSC A4
Database: Gene Ontology annotations
Description: Catalysis of the reaction: L-2-aminoadipate + 2-oxoglutarate = 2-oxoadipate + L-glutamate.
Identifier: GO:0047536
Synonyms: 2-aminoadipate aminotransferase activity; 2-aminoadipate transaminase activity
Parent terms: is a transaminase activity
Aspect: molecular function
Evidence codes: IBA biological aspect of ancestor; IEA electronic annotation

Genes annotated directly (2):
- ANIA_00780 (aminotransferase-like domain-containing protein): enables, IBA
- ANIA_05616 (kynurenine--oxoglutarate transaminase): enables, IEA
